# Crtc1 (CREB regulated transcription coactivator 1)

Organism: Mus musculus
Source: RegNetwork

Targets (9):
Xbp1, Atf4, Atf3, Ywhae, Atf2, LOC100047997, Creb1, Crem, Atf1
